PPM1B (Homo sapiens): relations recorded in curated interaction databases

PPM1B interacts with AARS1 (BioGRID) [PMID 37506885]; AATK (IntAct/BioGRID) [PMID 28065597]; ABL1 (BioGRID) [PMID 26344197]; ACTA1 (IntAct/BioGRID) [PMID 27880917]; ANXA1 (IntAct/BioGRID) [PMID 17353931]; ANXA2 (IntAct/BioGRID) [PMID 17353931]; APOM (BioGRID) [PMID 33961781]; ARMC6 (BioGRID) [PMID 33961781]; ARRB1 (IntAct/BioGRID) [PMID 17620599]; ARRB2 (IntAct/BioGRID) [PMID 17620599, 25241761]; ATP5F1E (BioGRID) [PMID 37506885]; AURKB (BioGRID) [PMID 23443559]; BORCS6 (BioGRID) [PMID 33961781]; BPGM (IntAct/BioGRID) [PMID 28514442, 33961781]; BRD4 (BioGRID) [PMID 31239290]; C1orf87 (IntAct/BioGRID) [PMID 28514442, 33961781]; CACYBP (BioGRID) [PMID 37506885]; CASK (BioGRID) [PMID 26344197]; CCNF (BioGRID) [PMID 36114006]; CCT5 (BioGRID) [PMID 37506885]; CCT6A (BioGRID) [PMID 37506885]; CCT7 (BioGRID) [PMID 37506885]; CDK1 (BioGRID) [PMID 26344197]; CDK13 (BioGRID) [PMID 26344197]; CDK2 (BioGRID/HPRD) [PMID 10934208].
PPM1B interacts with CDK6 (BioGRID/HPRD) [PMID 10934208]; CERKL (IntAct/BioGRID) [PMID 28514442, 33961781]; CHUK (IntAct/BioGRID) [PMID 14585847, 25241761]; CLIC1 (BioGRID) [PMID 37506885]; CMTR1 (BioGRID) [PMID 30320910]; COQ2 (IntAct/BioGRID) [PMID 29128334]; COX15 (IntAct/BioGRID) [PMID 29128334]; COX4I1 (BioGRID) [PMID 33961781]; CSNK1D (BioGRID) [PMID 26344197]; CSNK1E (BioGRID) [PMID 26344197]; CYLD (BioGRID) [PMID 27591049]; DCAF4L2 (BioGRID) [PMID 27158335]; DDRGK1 (BioGRID) [PMID 32807901]; DDX53 (BioGRID) [PMID 26344197]; ECHS1 (IntAct/BioGRID) [PMID 21988832]; ECPAS (BioGRID) [PMID 37506885]; EEF1G (BioGRID) [PMID 37506885]; EGFR (IntAct/BioGRID) [PMID 28065597]; EGLN3 (BioGRID) [PMID 26972000]; EIF3I (BioGRID) [PMID 37506885]; EIF4A3 (BioGRID) [PMID 23084401]; ELK4 (IntAct/BioGRID) [PMID 31980649]; ERBB3 (IntAct/BioGRID) [PMID 28065597, 31980649]; ERBB4 (IntAct/BioGRID) [PMID 28065597]; ESR1 (BioGRID) [PMID 33731348].
PPM1B interacts with FANCM (BioGRID) [PMID 37506885]; FBXO6 (BioGRID) [PMID 22268729]; FEZ2 (IntAct/BioGRID) [PMID 28514442, 33961781]; FGFR1 (IntAct/BioGRID) [PMID 31980649]; FNTB (BioGRID) [PMID 26186194]; FOS (IntAct) [PMID 20195357]; FZR1 (BioGRID) [PMID 33306668]; GAK (BioGRID) [PMID 26344197]; GCH1 (BioGRID) [PMID 19294699]; GJA1 (BioGRID) [PMID 35391932]; GRB2 (IntAct) [PMID 21706016]; GSN (IntAct/BioGRID) [PMID 17353931]; H2AC11 (BioGRID) [PMID 33961781]; H2AC13 (BioGRID) [PMID 33961781]; H2AC15 (BioGRID) [PMID 33961781]; H2AC16 (BioGRID) [PMID 33961781]; H2AC17 (BioGRID) [PMID 33961781]; H2AC21 (BioGRID) [PMID 33961781]; H2AC4 (IntAct/BioGRID) [PMID 27880917]; H2AC8 (IntAct/BioGRID) [PMID 27880917]; H3-7 (BioGRID) [PMID 33961781]; H3C1 (BioGRID) [PMID 26527279]; H3C10 (BioGRID) [PMID 26527279]; H3C11 (BioGRID) [PMID 26527279]; H3C12 (BioGRID) [PMID 26527279].
PPM1B interacts with H3C2 (BioGRID) [PMID 26527279]; H3C3 (BioGRID) [PMID 26527279]; H3C4 (BioGRID) [PMID 26527279]; H3C6 (BioGRID) [PMID 26527279]; H3C7 (BioGRID) [PMID 26527279]; H3C8 (BioGRID) [PMID 26527279]; HDAC4 (BioGRID) [PMID 27684187]; HEATR5A (IntAct/BioGRID) [PMID 28514442, 33961781]; HERC2 (BioGRID) [PMID 25476789]; HIP1R (IntAct/BioGRID) [PMID 28514442, 33961781]; HSP90AB1 (BioGRID) [PMID 37506885]; HSPA2 (IntAct/BioGRID) [PMID 27880917]; IFI16 (BioGRID) [PMID 31665637]; IFNB1 (HPRD) [PMID 16872604]; IFT88 (IntAct) [PMID 27173435]; IKBKB (BioGRID/HPRD) [PMID 14585847]; IKBKG (BioGRID/HPRD) [PMID 14585847]; IL25 (BioGRID) [PMID 33961781]; INSIG2 (BioGRID) [PMID 32322062]; ISG15 (IntAct/BioGRID/HPRD) [PMID 16872604, 16884686]; KARS1 (IntAct/BioGRID) [PMID 27880917]; KDF1 (BioGRID) [PMID 32239614]; KDR (IntAct/BioGRID) [PMID 28065597]; KIF15 (IntAct/BioGRID) [PMID 27880917]; KLK11 (BioGRID) [PMID 37506885].
PPM1B interacts with KRT18 (IntAct/BioGRID) [PMID 17353931, 34079125]; KRT9 (BioGRID) [PMID 37506885]; LATS1 (BioGRID) [PMID 35941108]; LIPA (BioGRID) [PMID 33961781]; LOXL2 (BioGRID) [PMID 31409639]; LPAR2 (BioGRID) [PMID 33961781]; LRRC32 (BioGRID) [PMID 33961781]; LRRK1 (BioGRID) [PMID 26344197]; LTN1 (BioGRID) [PMID 29540532]; MACROH2A1 (BioGRID) [PMID 33961781]; MAD2L2 (IntAct/BioGRID) [PMID 32296183]; MAGEA3 (BioGRID) [PMID 31267705]; MAGEA6 (IntAct) [PMID 17353931]; MAGOH (BioGRID) [PMID 23084401]; MAP3K7 (BioGRID/HPRD) [PMID 11104763]; MAP4K5 (BioGRID) [PMID 26344197]; MAPK8 (BioGRID) [PMID 26344197]; MAPT (IntAct) [PMID 35063084]; MARCKS (BioGRID) [PMID 37506885]; MARK3 (IntAct) [PMID 12556533]; MIF (BioGRID) [PMID 37506885]; MINDY2 (IntAct/BioGRID) [PMID 26186194, 28514442, 33961781]; MSN (HPRD) [PMID 10480873]; MYL7 (IntAct/BioGRID) [PMID 32296183]; NAA10 (BioGRID) [PMID 26344197].
PPM1B interacts with NAP1L1 (BioGRID) [PMID 37506885]; NDUFA7 (BioGRID) [PMID 37506885]; NEK4 (IntAct/BioGRID) [PMID 25798074]; NEUROG1 (BioGRID) [PMID 33961781]; NOS2 (BioGRID) [PMID 23438482]; NR1I3 (IntAct/BioGRID) [PMID 26186194, 28514442, 33961781]; NUPR1 (BioGRID) [PMID 32780723]; OAT (BioGRID) [PMID 37506885]; OSGEP (BioGRID) [PMID 33961781]; OVOL2 (BioGRID) [PMID 35896951]; PABPC4 (IntAct/BioGRID) [PMID 17353931]; PAGE4 (BioGRID) [PMID 32698014]; PAK4 (BioGRID) [PMID 26344197]; PAN2 (BioGRID) [PMID 23398456]; PARK7 (IntAct/BioGRID) [PMID 29128334]; PARP1 (BioGRID) [PMID 37506885]; PAXX (IntAct/BioGRID) [PMID 28514442, 33961781]; PCNA (IntAct) [PMID 26030842]; PEBP1 (IntAct/BioGRID) [PMID 31980649]; PGAM4 (BioGRID) [PMID 33961781]; PKN2 (BioGRID) [PMID 26344197]; PLK4 (IntAct/BioGRID) [PMID 24981860]; POLE3 (BioGRID) [PMID 33961781]; PPARG (BioGRID) [PMID 23320500]; PPM1A (IntAct/BioGRID) [PMID 26186194, 28514442, 33961781].
PPM1B interacts with PPM1F (BioGRID) [PMID 37506885]; PPP2CA (BioGRID) [PMID 10934208]; PRDM13 (IntAct/BioGRID) [PMID 24981860]; PRKCI (BioGRID) [PMID 26344197]; PRKD1 (IntAct/BioGRID) [PMID 31980649]; PRKN (BioGRID) [PMID 35256949]; PRMT1 (BioGRID) [PMID 34728620]; PRNP (IntAct/BioGRID) [PMID 29791485]; PRPF19 (BioGRID) [PMID 37506885]; PRSS1 (BioGRID) [PMID 37506885]; PSMD14 (BioGRID) [PMID 30745168]; PTK7 (IntAct/BioGRID) [PMID 28065597]; PTPRR (IntAct/BioGRID) [PMID 31980649]; PVR (IntAct/BioGRID) [PMID 28514442, 33961781]; RAB40C (BioGRID) [PMID 33961781]; RAB5A (IntAct/BioGRID) [PMID 31980649]; RASGRP1 (IntAct/BioGRID) [PMID 17353931]; RASL11B (BioGRID) [PMID 33961781]; RBM45 (IntAct/BioGRID) [PMID 26979993]; RNF31 (BioGRID) [PMID 27545878]; ROPN1 (BioGRID) [PMID 33961781]; ROR1 (IntAct/BioGRID) [PMID 28065597]; ROR2 (IntAct/BioGRID) [PMID 28065597]; RPA1 (BioGRID) [PMID 37506885]; RPL34 (BioGRID) [PMID 37506885].
PPM1B interacts with RPS12 (BioGRID) [PMID 37506885]; RPS5 (BioGRID) [PMID 37506885]; RPS6KB2 (BioGRID) [PMID 30320934]; RPS9 (BioGRID) [PMID 37506885]; RPSA2 (BioGRID) [PMID 33961781]; RYK (IntAct/BioGRID) [PMID 28065597]; S100A2 (BioGRID) [PMID 33961781]; S100A7L2 (BioGRID) [PMID 33961781]; S100A8 (IntAct/BioGRID) [PMID 17353931]; S1PR1 (BioGRID) [PMID 33961781]; SARNP (BioGRID) [PMID 37506885]; SCGN (BioGRID) [PMID 33961781]; SETD7 (IntAct/BioGRID) [PMID 24981860]; SIRPA (BioGRID) [PMID 19299420]; SKI (BioGRID) [PMID 25670202]; SNAI1 (BioGRID) [PMID 29331416]; SNX27 (BioGRID) [PMID 33961781, 34315543]; SOAT1 (IntAct/BioGRID) [PMID 29128334]; SOD1 (IntAct/BioGRID) [PMID 29128334]; SPTAN1 (IntAct/BioGRID) [PMID 27880917]; SPTBN1 (IntAct/BioGRID) [PMID 27880917]; SSRP1 (BioGRID) [PMID 33961781]; STK40 (BioGRID) [PMID 26344197]; SUPT16H (BioGRID) [PMID 33961781]; SWSAP1 (IntAct) [PMID 31665741].
PPM1B interacts with TBK1 (BioGRID) [PMID 31810986, 37506885]; THUMPD3 (IntAct/BioGRID) [PMID 28514442, 33961781]; TIMP3 (BioGRID) [PMID 33961781]; TLE4 (BioGRID) [PMID 22169276]; TP53 (BioGRID) [PMID 32807901]; TRIM59 (BioGRID) [PMID 31875525]; TRIM67 (BioGRID) [PMID 36215168]; TXLNA (BioGRID) [PMID 37506885]; UBA7 (HPRD) [PMID 16872604]; UBE2E2 (HPRD) [PMID 16872604]; UBE2M (BioGRID) [PMID 28581483]; UBL7 (BioGRID) [PMID 22939629]; UBQLN2 (BioGRID) [PMID 30442662]; UFL1 (BioGRID) [PMID 32807901]; UQCRFS1P1 (BioGRID) [PMID 37506885]; USP12 (BioGRID) [PMID 34381028]; USP9X (BioGRID) [PMID 37506885]; VAV2 (IntAct/BioGRID) [PMID 18654987]; VCP (IntAct/BioGRID) [PMID 17353931, 23443559]; VDAC1 (IntAct/BioGRID) [PMID 29128334, 37506885]; VHL (BioGRID) [PMID 21942715]; VIL1 (IntAct/BioGRID) [PMID 17353931]; VIM (IntAct/BioGRID) [PMID 27880917]; VIRMA (BioGRID) [PMID 29507755]; XPO1 (BioGRID) [PMID 26673895].
PPM1B interacts with YWHAE (BioGRID) [PMID 20462248]; ZNF598 (BioGRID) [PMID 28685749]; ZRANB1 (BioGRID) [PMID 35944360].